GTP metabolic process
Danio rerio, Gene Ontology annotations

The chemical reactions and pathways involving GTP, guanosine triphosphate.

Identifier: GO:0046039
Synonyms: GTP metabolism
Parent terms: is a nucleoside triphosphate metabolic process; is a purine ribonucleotide metabolic process; is a purine ribonucleoside triphosphate metabolic process
Child terms with annotated genes: GTP biosynthetic process (11)
Aspect: biological process
Evidence codes: IEA electronic annotation; ISS sequence or structural similarity

Genes annotated directly (3):
- ak3 (adenylate kinase 3): involved in, IEA
- opa1 (OPA1 mitochondrial dynamin like GTPase): involved in, ISS
- ran (RAN, member RAS oncogene family): involved in, ISS

Further genes annotated to more specific terms (11):
- nme7 (NME/NM23 family member 7)
- nme4 (NME/NM23 nucleoside diphosphate kinase 4)
- impdh1a (inosine monophosphate dehydrogenase 1a)
- nme6 (NME/NM23 nucleoside diphosphate kinase 6)
- impdh2 (inosine monophosphate dehydrogenase 2)
- nme9 (NME/NM23 family member 9)
- nme2a (NME/NM23 nucleoside diphosphate kinase 2a)
- nme3 (NME/NM23 nucleoside diphosphate kinase 3)
- nme2b.1 (NME/NM23 nucleoside diphosphate kinase 2b, tandem duplicate 1)
- nme5 (NME/NM23 family member 5)
- impdh1b (inosine monophosphate dehydrogenase 1b)
